microRNA set: GO0032052 bile acid binding
Species: Homo sapiens
Database: miEAA, miRWalk GO mature

microRNAs (6):
hsa-miR-10a-5p, hsa-miR-155-5p, hsa-miR-193b-3p, hsa-miR-335-5p, hsa-miR-92a-3p, hsa-miR-93-5p
